# vestibular disease

Organism: Rattus norvegicus
Source: Rat Genome Database disease ontology annotations
Evidence codes: ISO sequence orthology; ISS sequence or structural similarity

An inner ear disease that is located in the vestibular system.

Genes annotated directly (9):
- Kcna10 (potassium voltage-gated channel subfamily A member 10): ISS from MouseDO
- Espn (espin): ISO PMID:10975527; ISO from CTD PMID:15286153
- Srrm4 (serine/arginine repetitive matrix 4): ISO from CTD PMID:17613114
- Myo7a (myosin VIIA): ISO PMID:9680294
- Gstp1 (glutathione S-transferase pi 1): ISO from CTD PMID:18776599
- Gstz1 (glutathione S-transferase zeta 1): ISO from CTD PMID:18776599
- Oc90 (otoconin 90): ISO from CTD PMID:21269433
- Atp1a1 (ATPase Na+/K+ transporting subunit alpha 1): ISO from CTD PMID:21269433
- Nos3 (nitric oxide synthase 3): ISO from CTD PMID:18776599

Further genes annotated to more specific terms (221):
Tenm3, Emilin1, Nadk2, Cars2, Mylk, Dnah1, Eno3, Sacs, Kdm5b, Ntrk1, Rabl6, Rabgap1, Chek2, Col5a1, Opa3, Lrsam1, Spop, Myh14, Zswim6, C1h19orf12, Prkar1a, Thada, Ltbp2, Scn10a, Col11a1,
Lrp5, Slc6a8, Gfm2, Triobp, Kit, Lrba, Notch3, Cubn, Foxi1, Ank2, Mrtfa, Scn8a, Nprl3, Eps8l2, Spata7, Dock8, Hexa, Gars1, Card11, Ush1c, Alms1, Sqstm1, Myh3, Acadm, Rfxank,
Mrpl44, Prkg1, Coasy, Ceacam16, Braf, Nlrp12, Slc2a1, Col1a2, Ryr3, Eln, Col17a1, Ptpn22, Med12, Dennd2b, Bmpr1a, Hspa1b, Spag17, Pcnt, Dmd, Adamts2, Spg11, Col12a1, Faslg, Ryr1, Dsp,
Scn11a, Slc6a1, Hcfc1, Pomt2, Lrp4, Siae, Otog, Axin2, Tlk2, Tlr9, Ltbp4, Gfer, Col4a4, Otop2, Npr2, Kdm5c, Brca2, Mpdz, Fscn2, Pepd, Dtna, Fbn1, Gucy2e, Kdm6a, Flna,
Dnmt3b, Mefv, Afg3l2, Kmt2a, Cr2, Myo1c, Pole, Atp2b1, Slc2a10, Gnas, Cpap, Kmt2b, Cdh23, mt-Co1, Lyst, Pfkm, Zbtb24, Chrnb2, Chrna3, Lig4, Aqp4, Hnrnpu, Mybbp1a, Ptpn13, Hspb1,
Chd8, Myo6, Pax3, Mpi, Prdm16, mt-Nd4, Bicd2, Pccb, mt-Nd6, Matr3, Cacna1d, Fbn2, Kcna1, Bard1, Lzts1, Tgfbr2, Arhgef28, Clec16a, Hexb, Kmt2d, Cdh1, Etfdh, Slc39a13, Cdk5rap2, Polg,
Csgalnact1, Tbk1, Stat1, Fto, Trpv4, Tnfrsf13b, Strc, Shroom2, Kcnj10, Atp6v1b1, Neb, Pc, Aire, Slc26a4, Mthfr, Scn2a, Zfp469, Rint1, mt-Atp6, Nthl1, Stk11, Nod2, Cps1, Acan, RT1-Db1,
Timcc, Tnc, Manba, Col4a1, Tcf4, Tnfrsf1b, Gjb2, Ass1, Lmna, Scn5a, Ryr2, Cftr, Cep152, Synj2, Brip1, Fas, RT1-CE13, Scnn1g, Diaph1, Agl, Otogl, Dhx29, Aldh18a1, Atp2a1, Pnpla3,
Adgrv1, Mpo, Dnajb6, Yars2, Col11a2, Epha2, Nlrp3, Ash1l, Stag1, Hspa1a, Notch1, Rfc1, Hcn4, Chat, Tbx1, Kif1b, Col3a1, Plod3, Blm, Cad, Dnmt1

Identifier: DOID:3426
Synonyms: vertigo, vestibular disorder; vestibular diseases
Parent terms: is a inner ear disease
Child terms with annotated genes: enlarged vestibular aqueduct (9); Kabuki syndrome (8); Bilateral Vestibulopathy (1); Vertigo (206)
